# NADP+ metabolic process

Organism: Xenopus laevis
Source: Gene Ontology annotations
Aspect: biological process
Evidence codes: ISS sequence or structural similarity

The chemical reactions and pathways involving nicotinamide adenine dinucleotide phosphate (NADP+), a coenzyme that interconverts with its reduced form, NADPH, in many redox and biosynthetic reactions.

Genes annotated directly (1):
- noct.L (nocturnin L homeolog): acts upstream of or within, ISS

Further genes annotated to more specific terms (14):
- aldh1l1.L (aldehyde dehydrogenase 1 family member L1 L homeolog)
- g6pd.L (glucose-6-phosphate dehydrogenase L homeolog)
- h6pd.L (hexose-6-phosphate dehydrogenase (glucose 1-dehydrogenase) L homeolog)
- h6pd.S (hexose-6-phosphate dehydrogenase (glucose 1-dehydrogenase) S homeolog)
- nadk.L (NAD kinase L homeolog)
- nadk2.S (NAD kinase 2, mitochondrial S homeolog)
- pgd.L (phosphogluconate dehydrogenase L homeolog)
- pgls.L (6-phosphogluconolactonase L homeolog)
- pgls.S (6-phosphogluconolactonase S homeolog)
- rpe.S (ribulose-5-phosphate-3-epimerase S homeolog)
- rpia.L (ribose 5-phosphate isomerase A L homeolog)
- shpk.L (sedoheptulokinase L homeolog)
- shpk.S (sedoheptulokinase S homeolog)
- taldo1.L (transaldolase 1 L homeolog)

Identifier: GO:0006739
Synonyms: NADP (oxidized) metabolic process; NADP (oxidized) metabolism; NADP (reduced) metabolic process; NADP (reduced) metabolism; NADP metabolic process; NADP metabolism
Parent terms: is a purine nucleotide metabolic process; is a nicotinamide nucleotide metabolic process
Child terms with annotated genes: NADPH regeneration (12); NADP+ biosynthetic process (2)
